# Pulmonary venoocclusive disease

Organism: Homo sapiens
Source: Enrichr library Rare Diseases AutoRIF Gene Lists
Set type: genes associated with a disease
Resource: https://amp.pharm.mssm.edu/geneshot/

Genes (92):
GAA, PTS, CD40, IL10, PDGFRB, CBL, HDC, PTGIR, CIT, MRAP, PKD2, POLE, HTT, TNF, ALB, ACVRL1, CEACAM5, ERG, ERAS, BMPR2, ACE, TINF2, GNLY, MAL, GAN,
KCNK3, ADM, SMAD9, LUM, APLNR, EIF2AK4, CPD, TBX4, APC, XIAP, HLA-DRB1, OSM, IDE, SCD, SLC6A4, GALE, KY, PVR, PDGFB, UBC, CD4, APCS, BAD, AIDA, CR1,
MALL, TANK, NFE2L2, APLN, TGFB1, BSN, CBLC, KL, SCT, EVL, HP, HLA-A, COIL, PAH, SP110, CD46, TTPA, MIP, FGF7, TLE5, EGFR, PKHD1, CCN2, MUC1, SH2D1A,
BAX, NODAL, CAST, HBA1, STS, STAT3, ATM, CIC, BCR, TST, SRL, REN, SMAD1, MMP9, MMACHC, CAV1, CD34
